DAG1 (AT3G61850)
Arabidopsis thaliana, AGRIS AtRegNet

Confirmed direct targets, PMID 25533953 (5):
- REV (Homeobox-leucine zipper family protein / lipid-binding START domain-containing protein)
- AT4G27435 (fiber (DUF1218))
- PHV (Homeobox-leucine zipper family protein / lipid-binding START domain-containing protein)
- PHB (Homeobox-leucine zipper family protein / lipid-binding START domain-containing protein)
- NAC101 (NAC-domain protein 101)
